CCL23
Homo sapiens, Harmonizome dataset DGIdb Drug Targets 2026

chemokine (C-C motif) ligand 23. This gene is one of several chemokine genes clustered on the q-arm of chromosome 17. Chemokines form a superfamily of secreted proteins involved in immunoregulatory and inflammatory processes. The superfamily is divided into four subfamilies based on the arrangement of the N-terminal cysteine residues of the mature peptide. This chemokine, a member of the CC subfamily, displays chemotactic activity on resting T lymphocytes and monocytes, lower activity on neutrophils and no activity on activated T lymphocytes. The protein is also a strong suppressor of colony formation by a multipotential hematopoietic progenitor cell line. In addition, the product of this gene is a potent agonist of the chemokine (C-C motif) receptor 1. Alternative splicing results in multiple transcript variants that encode different isoforms. [provided by RefSeq, Jul 2013] (NCBI Entrez Gene Database, 6368)

Link: https://dgidb.org/results?searchType=drug&searchTerms=CCL23
Set type: drug
Association: protein-drug associations by data aggregation and curation
Measurement: association by data aggregation

Genes (1):
CCR1
